# regulation of Fas signaling pathway

Organism: Homo sapiens
Source: Gene Ontology annotations
Aspect: biological process
Evidence codes: IMP mutant phenotype

Any process that modulates the frequency, rate or extent of Fas signaling pathway.

Genes annotated directly (2):
- SP100 (SP100 nuclear body protein): involved in, IMP PMID:17245429
- ZDHHC7 (zDHHC palmitoyltransferase 7): involved in, IMP PMID:25301068

Further genes annotated to more specific terms (7):
- IL2RG (interleukin 2 receptor subunit gamma)
- IL7 (interleukin 7)
- IL7R (interleukin 7 receptor)
- MIR23A (microRNA 23a)
- MIR27A (microRNA 27a)
- SMAD5 (SMAD family member 5)
- TMBIM1 (transmembrane BAX inhibitor motif containing 1)

Identifier: GO:1902044
Synonyms: regulation of Apo-1 signaling pathway; regulation of CD95 signaling pathway; regulation of Fas receptor signaling pathway; regulation of FasR signaling pathway
Parent terms: is a regulation of signal transduction
Regulates: regulates Fas signaling pathway
Child terms with annotated genes: negative regulation of Fas signaling pathway (5); positive regulation of Fas signaling pathway (2)
